Organism: Danio rerio
Source: ZFIN single-gene phenotypes, by affected structure or process
Aspect: biological process

Genes whose perturbation gives this phenotype (1):
- dmd (dystrophin): (increased duration) dmd<ta222a/ta222a> ZDB-PUB-161025-21; (decreased intensity) dmd<ta222a/ta222a> ZDB-PUB-161025-21

Further genes annotated to more specific terms (5):
chrna1, flii, gja2, mybpc1, ryr1b

Phenotype: twitch skeletal muscle contraction
A process in which force is generated within twitch skeletal muscle tissue, resulting in a change in muscle geometry. Force generation involves a chemo-mechanical energy conversion step that is carried out by the actin/myosin complex activity, which generates force through ATP hydrolysis. The twitch skeletal muscle responds to neurostimulations with a contraction followed by a relaxation.
Identifier: GO:0014721
Parent terms: is a voluntary skeletal muscle contraction
Child terms with annotated genes: fast-twitch skeletal muscle fiber contraction (3); slow-twitch skeletal muscle fiber contraction (2)
